CDK7 (cyclin dependent kinase 7) (part 2 of 5)
Homo sapiens, GTRD 20.06

Method: at least one ChIP-seq meta-cluster of the factor in the promoter, -1000 to +100 bp from the transcription start site

Bound genes, continued:
ENSG00000259132, BUD13-DT, OVCA2, PDP1, AHCYL2, EBF2, AC243571.2, KIF14, SPDL1, ZNF581, FNDC1, SELENOK, CYCS, CIAO3, PTPRS, PDHB, NINJ2-AS1, HSPA2, ENSG00000258653, TFDP1, SLA, SKIDA1, ZNF510, AZI2, ANKMY1,
OSBPL7, ATP5PO, CNN2, LOC105374971, INO80E, CDK11A, ZZZ3, CINP, KIAA0319, ZNF417, EXT2, STAM2, CEBPZ, EPHB2, PIPOX, TARS1, LOC124900339, RPA3, ARHGEF39, RNVU1-2, EPC2, LOC100507053, SAMM50, RNA5SP492, STRIP2,
KIF18B, CACNA1H, ANKS1B, HOTAIRM1, NRL, SMC2, ENSG00000253720, RPUSD1, ZNF460-AS1, ARHGEF11, KRT10-AS1, ZNF429, SNX5, ENSG00000180385, ANKLE2, APBA3, SMCHD1, ENSG00000269388, MGMT, PAF1, FIRRM, NCAM1, FSD1, ZDHHC3, LARP6,
NET1, GRN, ZDHHC17, YARS2, MIR3678, GDAP1, BCL2L12, ENSG00000235513, DNLZ, EPN1, NDUFA5, SPATA17, ENSG00000254635, MRFAP1L1, RPP40, NFE2L1-DT, DNAJC6, HSPE1-MOB4, PDPR2P, NOD1, TAT-AS1, JMJD6, ENSG00000267322, LOC124900193, ENSG00000260669,
RBAK, ENSG00000280304, BCAT2, MOB3C, FOXK1, PDAP1, BDP1, LRRC37A3, ARFGEF1-DT, ZDHHC4, RDH10, YPEL1, TMEM14A, NUGGC, PTPA, ZNF266, KDM8, ENSG00000205534, AL162591.2, ANAPC2, CCP110, BRWD1, VKORC1L1, HYPK, MINDY2,
SLC25A14, WDR54, PRDM10-DT, KCNK5, TMED5, ENSG00000232065, VPS45, RPS26P21, LOC100996437, DECR2, GPCPD1, AP2S1, SPART, ERH, AC026691.1, LINC01635, ZNF554, SNORD46, CCDC137, FPGT-TNNI3K, FAM174C, ADSS1, EIF4EBP3, RBM48, FTCD,
DNAJC3, MIR4437, CIAO1, AC079305.1, ENSG00000250938, AL139099.4, DCLK3, SEMA3G, ENSG00000273184, ACAP2, OGDHL, HNRNPUL1, ITPRID2, STAMBP, ENSG00000279742, AL118558.3, ENSG00000269590, ZSWIM9, H2AZ2, MC5R, C1RL, ESPL1, ENSG00000124224, THUMPD1, CCT6A,
CLPB, ATXN1, GIMAP7, HEY2, ACBD3, SRCIN1, ZNF580, SESN2, AC132872.1, MKNK2, ZFP90, RBX1, MIR7-3HG, IPMK, MEX3C, IL6ST-DT, ENSG00000268061, BLMH, TIGD7, SNHG16, PET100, GIPC2, RIMKLA, RPL29, PGBD1,
CCDC162P, TIAM1-AS1, ENSG00000263934, ZNF584, RGP1, ENSG00000100101, HPCAL1, TBC1D5, KNOP1, FBXL16, C5orf15, DENND5B-AS1, DGCR10, MTNAP1, CSRP1, NKAIN4, PCED1A, MANEA, EPHA3, TUBGCP6, SNAPC3, RFX5-AS1, LINC-PINT, ENSG00000276185, SLC61A1,
MIR1302-3, RING1, ZNF524, MIR4638, ARRB2, RNU1-2, UBALD2, TRMT112, CENPK, ENSG00000186184, RAB3A, LINC01990, RNU1-73P, DRC12, RSPH1-DT, ZNF576, ENSG00000257379, LOC101926907, HILPDA-AS1, SFMBT1, SH2D2A, MRPS34, DSCC1, TNFRSF8, LOC105376060,
EIF4EBP2, AFG2A, TBC1D31, ABLIM3, RBM34, RPS4Y1, PPP2R2D, GIMAP2, AC091212.1, EIF3H, MCEE, ENSG00000225173, CTNNAL1, ARPC1B, RNU6-1306P, FEM1A, MAPK14, UBE2E3, UTP6, NUBPL, RNF111, TRBD1, NCOA1, FNIP2, SND1,
MVB12A, ENSG00000279605, GPR107, COX19, ENSG00000257252, ENSG00000232022, CDK1, COA7, AGTPBP1, RASSF1-AS1, MT-ND5, ENSG00000233509, HHIP, ABHD18, NEU1, UGP2, PIGN, GORAB-AS1, SH2D3A, SNORD43, ZSCAN26, GABRB2, PHGDH, ENSG00000270604, RPL23AP7,
OSBP, FGD3, ITSN2, ENSG00000225850, RPL18, LINC00910, TMEM129, ZNF217, SPINT1, CCDC102B, TMEM65, RPL7, KHSRP, AC002310.2, CSTF3-DT, ZNF574, CLP1, RPL17-C18orf32, PSMA3, ENSG00000223799, IKBIP, RNF130, ENSG00000204860, CDH24, ORC3,
NSUN2, ZCCHC24, AC127002.2, C2orf76, MYCL, KLHL22, MCAT, MN1, TBC1D20, ENSG00000279491, CWC27, GNPDA2, MRO, HNRNPU, VOPP1, SLMAP, COPG2, NFATC1, ESF1, TMEM101, PPP2R3C, ENSG00000223797, TSN, AC097724.1, ENSG00000271991,
RRAS2, C1QBP, POLD4, DISP2, EIF3G, MAPK8IP3, CCDC124, MRPL32, MBTPS1, ENSG00000259632, FRMPD1, SLC66A3, LRP6, ENSG00000260479, ENSG00000177337, SDHAF2, IRF7, QSOX2, ANKRD33B, FNDC3B, PDK3, APAF1, USP1, ARHGAP4, ANKRD52,
LINC00426, TNPO1, H2BC5, AC026191.1, ENSG00000246982, EP300, DPH1, H4C13, TLE6, PSMB5, AC010729.2, PIM2, DUS1L, ABHD8, PHKA2, ZNF862, RPL34-DT, ENSG00000227508, CEACAM16, CDC42SE1, CHN2, CHST14, ENSG00000141979, PNO1, CALR3,
EAPP, GET3, RAB9A, BTNL12P, GINS3, IGHV1-3, TUBB3, RPS3A, USP39, NDUFB11, HIKESHI, TARS3, ACTN1, SHLD1, ZBTB9, ENSG00000255513, ZNF252P, YIPF6, NUP214, HLA-L, TMEM128, NADK2, CTBP1, MAP3K4, ILK,
SPECC1, RPL26, PPP2CB, KIF7, NGFR, DCXR-DT, BEX4, AMFR, MISO1, BCDIN3D-AS1, HSD17B11, DERL2, TBCB, GLIS2, RNASE11, PORCN, NECAB3, BX284668.6, LIPE, TATDN1, SMYD2, HEMGN, H2BC9, ENSG00000272721, SPAG16,
KDM7A, NUCLEOLIN, AC079305.3, HARBI1, RPL3, FOXRED2, DCLRE1A, ZBTB49, RNVU1-22, TALDO1, POLR3B, ENSG00000281620, IRF4, AC068389.2, LIN7C, ENSG00000261485, ASPM, PSRC1, UBP1, POP7, ENSG00000220804, DICER1-AS1, CXADR, LARP7, TSPYL1,
ZCWPW2, MRRF, BTF3L4, ZNF570, MIEN1, PHLDA1, RPS11, CEP295, ASAH1, PSMB8, MIPEPP3, LMTK2, PFDN6, PABPN1, AC012615.1, SF3A2, IL16, ZNF485, CNOT6, TCF19, SLX4IP, RFX8, MED15, UBE2D4, DOHH,
ZNF10, AC125613.1, CAT, RPL39L, NME2, EHD4, AC007546.1, KPTN, LOC100652758, NFE2L1, LOC124900430, NUF2, ACHE, UBE2J2, ASB7, NAA20, LINC01003, AC108097.1, BNIP3, KHDC4, KDM4D, BRCA1, CSNK1D, TMEM250, LOC105377134,
TRAK2, AIP, CYB5A, MIR210HG, LMBRD1, ZSCAN31, AC142472.1, DNAJC19, AMN, RSF1, TOMM22, GAB1, TCOF1, HUNK, RNGTT, GFOD1, PLCB3, PICK1, LOC102723604, TMEM79, PALS1, FOSL2, SPOCK3, PPP1R16A, PCNP,
GLUL, ENSG00000278962, GTF2H3, ENSG00000258658, ENSG00000176659, PRRC2A, TOMM20, CEP57L1, AL080276.2, ADCK1, MIR4487, PICART1, SIRT3, CNOT7, ISOC1, MRPS22, PRPSAP1, ERBB2, HARS1, RFC4, FOXP2, FASTKD4, ZNF32, MCF2L, ENSG00000183308,
SLC25A26, MYO19, GTF2E1, RGS1, LINC03100, TOM1L2, ALDOA, KCNJ2-AS1, PRR19, AC138028.4, SMG8, ENSG00000227036, UBE2F, ITGB2, AC093904.1, LOC105371430, PRR14L, ENSG00000265008, BCL9, DNAJC25-GNG10, PDZD2, ENSG00000214283, SGTB, RAB3B, PHF13,
TRAF3IP2-AS1, MTIF3, RPL24, PSMG4, ATXN2L, ZNF440, SLC16A13, MRPL14, KDM6A, COQ4, TBC1D14, AURKAIP1, ATPSCKMT, SENP6, AL136301.1, LOC124904769, H4C12, ACY1, NFKBIL1, KCTD2, OPA3, RBM39, SPACA9, SLC35B2, HACL1,
AC073842.1, STRN3, ENSG00000283635, DHODH, AC078802.1, MIR3181, TP53RK, LOC124900348, LOC105370777, RNU6-781P, MVB12B, CEMP1, CTIF, OAZ1, EPS15, EZR, RCC2, FADD, DYNLRB2, QKI, NRAS, ENSG00000281348, NBR2, BMAL1, C10orf95-AS1,
TMEM219, ELOF1, AL121944.1, SWAP70, PTENP1, CEP97, ENSG00000230155, PKN2, GDPD5, KAT8, LYSMD1, LRIG2, AC007610.2, DNAJC8, VPS52, ENSG00000225675, MPIG6B, TGS1, RRAGC-DT, ENSG00000283445, DDX50, ZNF71, KLHL17, EXPH5, RHOH,
MIR193A, PES1, NUP50, BCL11B, RNU4-9P, ENSG00000274430, ZNF382, KIF1B, SMG7, LOXL3, ZNF565, LINC03143, TRMT10B, SMIM14, AHCYL1, TRMT61A, ZNF20, C17orf75, PRICKLE2, ENSG00000279799, RHBDD1, AMACR, NCOR1, CLUH, GIMAP1,
LINC02068, LOC100289230, C2CD2, ZNF699, TAB3, TOMM40L, INO80C, ZNF189, ZNF674-AS1, KIAA2013, LOC101929270, ELAVL1, RHOB, ENSG00000260338, CGN, MIR4519, LRIG3-DT, TMEM141, ENSG00000276302, PHPT1, AP005329.3, LINC02202, MCMBP, LUZP1, KAT5,
CYP2U1, CIB2, RHOBTB2, KAZALD1, CIZ1, ZNF333, SLIRP-OT1, ENSG00000247049, NOL6, SLC25A15, UGDH, ENSG00000213904, ZNF589, STAG3L4, SALL2, NME4, DENND4B, CNOT4, ARMC5, AC112907.1, MIR4512, PUS3, SELENOO, LIPT2, CNOT8,
KAT2A, DESI2, PRKACB, LPIN1, SYP, ENSG00000280734, ENSG00000280266, WBP11, MSANTD2, ENSG00000223398, XXYLT1, AC008443.4, BRK1, UBXN8, R3HDM2, AFF4-DT, NUDT16, GRAMD2B, AGK, NXPH3, DALRD3, ENSG00000230124, FXR1, ZC3H10, NISCH,
STARD3NL, ENSG00000245750, ENSG00000258568, BCKDHA, AP000692.2, POP4, DBIL5P, PHF6, RAB22A, AC087276.2, CYP2R1, DDX19B, TELO2, FAM174A, BSDC1, AGPAT1, OSGEPL1, HTR5A, KIF20A, SAP30-DT, IPCEF1, IGLL1, ENSG00000274322, MGRN1, IDH2,
PIBF1, MAST1, OSCP1, ENSG00000259080, FAM20B, JPT2, CEP128, CTU1, ENSG00000238048, GRHPR, TNFRSF21, TRA2B, DDX54, ZBTB38, ATP5F1E, PDSS2, CCDC93, IL9R, PIGG, CCDC167, CLPTM1, H2BC11, ARMC8, MARS1, ENKD1,
TOX-DT, ESYT3, SLC43A2, BBIP1, ENSG00000272752, FBXL13, IL10, SLC25A51, ENSG00000280778, ENSG00000228265, PSTK, H2BC15, IKBKB-DT, COPA, ENSG00000260498, ORC4, NUDCD3, ZHX3, ZNF563, NOCT, RAB35, POLR1B, EZH2, PPM1E, ENSG00000228791,
ENSG00000258186, ERN1, TMBIM4, COA8, ZNF16, TFIP11, NDUFS2, NCEH1, SNX22, UNC13D, CUEDC1, CPSF7, TMCO1, ENSG00000279753, NR6A1, RPGRIP1L, ZNF569, VWA8, IGHVII-51-2, ENSG00000244627, FAM171A1, PSMD12, AC005381.1, TTLL9, STAG2,
FAM229B, HNRNPL, PRKAG1, RAD23B, ENSG00000256851, ENSG00000159216, DCLRE1C, INTS15, TIMM23B, TSHR, CCDC28A-AS1, ENSG00000225813, SPRED1, GCNT1, SLC22A4, AC008764.7, SMIM7, DSG2, ENAH, SCRN2, MIR3202-2, SPG21, CTDSP1, PPRC1, LINC01348,
ATP5MF-PTCD1, VPS39, ATP6V1G1, MAFG, TNS2-AS1, VLDLR-AS1, UQCRQ, EIF4B, ZNF669, DPM1, RBMS1, NOTCH3, ANKRD20A11P, TPD52, AC025766.1, TUFM, AP001412.1, ZWILCH, ATG16L2, MCM4, ACTA2, ENSG00000272057, H3C1, RARS1, HNRNPA0,
RPS6KC1, STX2, RPH3AL-AS1, ZNF468, FUNDC1, GPANK1, CISTR, PEX11G, PPIL6, RBM6, LINC01278, ARG2, BTBD9, STOML2, TOMM34, METTL18, DNAAF1, EFHC1, SLC2A11, SPDYA, TRCR1, FER, CCDC59, VPS33B-DT, METTL1,
AIMP2, GRAMD1A, SNAI1, ODF2, ADCY10, PHB1, BIK, EFNB2, CENPV, INPP5K, HYKK, ENSG00000139323, NMRK1, TJP3, AC011445.2, NEK9, RBM26-AS1, VPS9D1-AS1, ARMCX3, PACRG, ATF6, ENSG00000264876, KDELR2, HEXA-AS1, UBE2W,
HENMT1, NUDT16L1, SYBU, ETFB, ITGB1BP1, PHF23, FGFR3, SERP1, AC022509.4, FUBP3, GPR137, RPS6P12, TBC1D19, PRR5L, GMFG, AC004156.1, SLC35B3, P2RY8, CHST10, TIPE1, ZNF550, CHPF, HSP90B1, ENSG00000266824, LCT-AS1,
UQCRB-AS1, ZNF84, LINC00680, AC243960.1, ENSG00000260493, ENSG00000276514, CEP70, TBL2, STARD7, SELL, NSDHL, CEP72, PELI2, LINC00539, BHLHE40, NAPA, HMBS, PELI1, BICDL2, CDC37L1, TNKS2, ENSG00000224311, SEC23A, PCID2, ENSG00000214826,
PRR11, BET1L, REX1BD, TMEM217, PLEKHB1, KLF5, TTLL11, OTX1, YEATS4, CDIPTOSP, ZMIZ1-AS1, LZIC, LOC122526780, AGK-DT, OSM, ARHGAP12, THOC5, HERPUD1, MAN1B1-DT, NUP188, RRM1, POP1, ILRUN, ENSG00000144455, BZW2,
STK25, TBC1D3P7, LOC124904411, GPLD1, ENSG00000256500, ZFAT, RPL13A, ENSG00000260678, FGD4, ATF7, ENSG00000267059, HCRTR1, ENSG00000271380, KCTD5, SMAD4, TXNDC17, TSPAN3, MAPKAPK5-AS1, TSLIG3B, COXFA4L3, RABGGTA, CSTF3, BMP2K, CCDC88B, GBF1,
TLE5, RAN, SLC12A9-AS1, USP4, ARID1B, HNRNPD, PTPN2, FDFT1, FAM131C, TM9SF4, TMTC3, ASTN2, STPG1, CCNI, PARPBP, RCOR1, ZNF721, KLHDC8B, VPS54, MTCL2, GNPAT, CCDC34, MUCL1, EIF4ENIF1, INTS11,
CUTA, AHCY, RIBC1, ANO10, ADPRHL1, DHX37, ENPP4, LYRM1, LRWD1, AP003068.1, AC004069.1, IQGAP1, RND3, ZNF627, GRAMD1B, TUFT1, ATP5F1B, GPR68, SMIM24, NUP133, BAIAP2-DT, ARL4A, MYDGF, HIST1H3C, SCD5,
SLC15A4, SRRM1, TIMM8A, KIF26A, OBSCN-AS1, UQCRC2, RNFT1-DT, DEF6, TMX2-CTNND1, DHRS11, CD58, RNU1-1, KBTBD11, LATS1, HDAC9, MYBL2, CFAP263, SH3BGRL, C2CD3, ITFG1, FAM204A, IFT140, UPF1, TMEM69, PRMT6,
C21orf91, PPIL2, ROPN1L, BBS12, ENSG00000206828, HASPIN, LSM14A, Metazoa_SRP, ENSG00000255663, ARHGAP10, MRPS27, SMIM29, RAB30, TTC41P, CIPC, RFK, BOD1L1, RPL27A, ACAP1, PRANCR, CHTOP, MARVELD1, AC129492.2, NDUFAF3, BICRA-AS2,
HCFC1R1, HIBCH, BOD1, SLC6A13, ENSG00000262587, PORCN-DT, BCRP8, ZNF3, PNRC1, AURKB, PCBP1, ZNF696, SSU72, TBL3, ENSG00000281676, GLCCI1, TMEM182, PIK3CA-DT, RNF38, COX5B, LIPT2-AS1, PRR13, NREP, ENSG00000214106, FHL1,
WDR44, DTX3L, IRF3, WDR76, MIR6508, MTERF1, ENSG00000231881, EPM2AIP1, ENSG00000259115, HMCES, ENSG00000282827, ENSG00000272617, RILP, ATP1B3, AC008608.2, SEZ6L2, SNRNP40, ACOX2, RHOA, RPS6KA4, ENSG00000248101, ZBTB43, NSA2, RNF2, VIRMA-DT,
PRAG1, HDHD3, EBPL, ACTR2, ORMDL3, B4GAT1, ARHGEF7, RAB5IF, DDX55, IQCC, LUC7L, TXLNGY, AL137009.1, PRKCQ-AS1, ENSG00000267334, AP5B1, DIRAS2, FAUP4, C9orf72, ENSG00000215464, GTF2H5, DNAJA2, ACO1, DGKG, SLF2,
TRIM52, TOB2, PARD6G, SUZ12, ENSG00000233410, ENSG00000249096, RPL17P15, NRDE2, NR2F6, HDAC2, LIAT1, SLC39A3, PFKFB3-AS1, LINC01353, RFNG, TEX22, EIF3E, ENSG00000245330, WDR12, MRPS11, ZBTB26, EIF4A3, ENSG00000229097, HNRNPF, ZNF689,
NPIPB2, DYNC2H1, CAMKK2, AC073046.1, PJA1, SLC25A5, CD320, AC010883.1, PSPC1, ADTRP, CRTC3-AS1, SMARCD2, L3MBTL3, BABAM1, NCBP2, CLN8, RBBP6, AGRN, MASCRNA, PDGFA, TRRAP, TIMM44, MCL1, MYO1A, TBILA,
ATP5MC1, VPS11, CLUL1, RELT, PDXK, AC211476.2, TRIB3, AC010761.6, TNFAIP1, AP1S2, CDKN3, MTA1, ENSG00000271361, EIF4A1, FPGS, GINS2, AC083880.1, MRPS25, ENSG00000272053, PDE4A, NUTF2, DUX4L18, SPOUT1, NAV2, DDX4,
CNEP1R1, ENSG00000223282, REEP5, MRPS35, LINC01409, TIPARP, TTLL4, TMEM131L, HNRNPM, FRMD4B, PARP2, MIEF1, LCP1, C1orf122, HGSNAT, PPP1R35, ALG11, CARD19, LCORL, CMIP, COG5, SETD1A, CTSO, LTAP1, FAM241A,
EFCAB6-DT, SLC25A11, ELAC2, COQ6, SH2D7, LINC00471, MKLN1-AS, SPMIP4, RC3H1, QNG1, ENSG00000280717, S100A14, SRPRB, ABCD3, ENSG00000231154, EFCAB7, ENSG00000230866, TFEB, AC112907.3, CSKMT, AC005786.2, DYNC1LI2-DT, ZNF566, RBM4B, HSF2,
BX323046.1, ENSG00000224032, MOCS2-DT, GNPNAT1, SLC12A8, GLRX3, SLC5A3, RNU4-2, SENP1, TBC1D2, NCAM1-AS2, RINT1, PSMD9, SERINC2, TESMIN, DNAJB4, CMC1, ZNF764, TPRG1L, SLC25A37, SRRT, EVI2A, YLPM1, MIR3124, RDH14,
WFS1, CSNK1G1, SLC16A14, ENSG00000214439, MYL5, HOXA1, PEX26, NRBP1, AC010761.2, MUC13, RAD51, SLC35G2, AC087388.1, VPS41, CHAC1, ATP6V1E1, ACSF2, SUB1, ENSG00000280440, CD81-AS1, AL358933.1, PER3, USP15, SMIM26, RHOQ,
APRT, LYPLA1, ARHGAP19-SLIT1, CSPP1, ENSG00000144785, GEMIN5, HSP90AB1, TSEN2, RAD52, UBA3, ATL1, NOC3L, EFCAB6, ANKRD13C, COMMD9, THOP1, CENPA, CYSRT1, TM7SF3, PSCA, PHRF1, MAGOH, SLC6A6, ENSG00000255518, NECTIN2,
ENSG00000234494, PRXL2C, SRA1, TRUB1, TMEM30A-DT, ENO3, SCYL2, MIA2, ENSG00000271727, MEST, CIMIP5, AGBL3, SLC30A5, CENPQ, TCEANC, ENSG00000283224, RYK, ENSA, SH3BP2, ENSG00000262691, IGFLR1, ATG101, CEP164, SUCO, MAP3K13,
SUPT20H, CACTIN, CECR2, LFNG, CCDC85B, AC137590.2, APTX, UNC5A, CIRSR, MUS81, NLRC3, ENSG00000257839, SLC39A11, SMARCAD1-DT, ENSG00000267022, TXK, ZNF337-AS1, LGALS8-AS1, KNSTRN, SDCBP, ENSG00000149557, ENSG00000264538, TCF7, TOP2B, ENSG00000278144,
EMBP1, MEMO1P4, MROCKI, ENSG00000261439, VAMP8, EIF2A, SYF2, WDSUB1, SRCAP, CERS1, AL049597.2, AC018926.2, RPS8, TIGD3, DCAF12, TAF1A-AS1, ENSG00000231188, CLN8-AS1, KLHL8, MCM3AP-AS1, NDUFA11, ENSG00000260455, ZNF891, ABHD12, NAA40,
PRKN, USP49, POLM, ENSG00000245059, TP53I13, RPL28, GBP3, SMOC1, C4orf46, ZBED4, URB2, KMT5A, WNK1, CYB5R4, MEF2C-AS1, AARSD1, GID4, GLA, MRPS18A, D2HGDH, DLGAP4-AS1, LZTFL1, ECI1, PSMD8, RNU6-849P,
MIATNB, HIPK2, SNORD95, ADA2, NOP58, IRX5, BAX, BEND4, AC012313.7, KCNIP2-AS1, ARSA, SNX3, NUTM1, DRC4, PPP1R12B, ERMAP, COMMD1, AL445645.1, DCAF13, ANXA1, RRP7BP, ACTMAP, DCAF11, DIAPH1, ENSG00000267477,
PIGW, ZNF263, FNIP1, SMG1, ADIPOR1, ENSG00000225880, PTPN23-DT, CCDC144CP, TTK, ZNF335, CHTF8, SQLE-DT, WNT10A, NKIRAS1, BRMS1L, AC112693.3, BTG2-DT, SRSF9, ZNF320, SAXO2, TMEM186, RP2, RWDD2B, CCDC87, SLC25A12,
ENSG00000279809, UBE2E2, CHKA, MSANTD4, UNC119B, IPO11, ZNF367, CYC1, KIF16B, TRIP10, MALAT1, HSBP1, MED23, BRMS1, ENSG00000255139, TRIM24, RUNDC1, SNORD25, ENSG00000274922, LINC00877, NEU3, FKBP3, POLR2L, ADD3, TIMM9,
ENSG00000214347, H2AC6, ENSG00000236021, CACNA1D, TENT5C, FLCN, ARV1, EIF1AX, RNU6-97P, GIT1, RBM10, AMBRA1, EIF2B1, HSPA4L, PINX1, CNOT3, PDE2A, RHBDF1, TLCD1, ENSG00000217801, PHF1, MAPKAPK5, CCNB1, ENSG00000167774, RNU6-883P,
MIR3190, MT-TH, NLGN1-AS1, DPY19L3-DT, LINC03040, MLLT6, PRAF2, LIPT1, C17orf114, PSORS1C1, CAMLG, RFC3, ENSG00000279259, BICRA, STAT2, COMMD5, MRPL39, SPEN, FASTKD3, NME1, MTPAP, MED17, ZAR1L, HK2-DT, ENSG00000259609,
CACYBP, IER2, ARHGAP33, GFUS, DERL1, NGRN, HSPA13, ITPKB-IT1, MAPK1IP1L, GTPBP3, TTC21B, GTF2I, SHPRH, FXYD6, GPR65, PSAP, ENSG00000219273, MBD6, DHX30, H2AC10P, CCDC146, RPS4XP16, CROCCP2, G2E3, ENSG00000260519,
SLC12A9, ZNF575, RNF19A, ZNF256, BMS1P4-AGAP5, PCK2, GALNT1, RESF1, ENSG00000257489, VCPIP1, KIDINS220, NCAPH, MCUR1, PCNX1, CRIPT, MID1IP1, AARS2, ENSG00000112541, TMEM126A, PITRM1, ENSG00000271949, PTPN22, EIF2B3, RNU1-8P, LOC101927687,
RUNX3, PSMG3, IVNS1ABP, PIK3CA, MBOAT7, ITGB4, ENSG00000279212, ENSG00000255145, ENSG00000272086, IPO13, FNTA, PTRH1, METTL22, LOC124902108, ENSG00000278050, ENSG00000272896, EPS15L1, AL360012.1, SUPT3H, TMSB10, ATG13, DESI1, ZDHHC23, GPR160, BLTP1,
NAMPT, SBNO2, TEN1-CDK3, ENSG00000229931, XRN1, NPM3, ATP5MF, AL360169.2, POGLUT1, PBX2, AC006238.1, BLOC1S2, ADHFE1, ENSG00000267986, PTOV1-AS1, VPS37C, CHP1, DDX19A, KANK3, ODF2L, BAHD1, CD226, PRPF8, STK26, MINDY3,
ALDH6A1, RN7SKP132, AASDHPPT, SLC7A7, MED25, MAST2, KANSL1, HLF, DICER1, SMC1A, SLC71A2, DTWD2, IDE, YWHAG, PAICS, PPP1R7, RGS3, MIR4425, FNBP4, EPB41, ENSG00000214265, SETD9, YBX2, EXD3, SYCE3,
DEDD2, EIF2S2, ASNSD1, TMEM74, SKI, MIR7974, HSD17B6, DST, MSL3, WARS2, ZNF100, ATXN10, TESC, ZNF639, MIR5091, AC051619.8, NUDT1, TMOD3, MIR17HG, SDHC, SYNRG, CNOT1, DNASE1, NDUFS4, ALDH18A1,
C17orf67, XYLT2, ZNF592, PUS1, MLX, CFAP96, PRR29, SERTAD3-AS1, GTF2H2C, KIZ, HNRNPH3, AC092920.1, BTBD2, C2CD2L, SCARB1, PLEC, MTMR12, SFXN4, CCM2, ZNF398, SAV1, STRBP, RNU4ATAC, ENSG00000255568, ENSG00000239985,
QTRT1, RNY3, ENSG00000186448, RNPEP, RASL11A, MIR181A2HG, ENSG00000269145, MEN1, FOCAD-AS1, ENSG00000233825, CD81, ACVR1, SMARCAD1, ACTG1, SLC16A3, RRAGC, PXN, CFAP20, LRP5L, SPMAP2L, THAP12, DHTKD1, PYCR1, ENSG00000251151, NGDN,
STON2, NDUFS8, POM121, ENSG00000240790, ZSCAN30, CKAP2-DT, GNB1-DT, ATG4D, KSR2, PRXL2A, ENSG00000249650, ENSG00000272647, TRO, KBTBD11-AS1, MCPH1, CLK3, RNF31, AC106874.1, EMC1-AS1, XPNPEP1, KMT2A, ANLN, LRRC14, UBE2A, PPP6R1,
OSBPL3, ALOX5AP, NR2C1, ZNF319, IFT172, UHRF2, EEFSEC, SH2B1, GFI1B, LINC03011, SAP30, RN7SL382P, CEP290, PARP11, TTYH3, NFS1, TRPM2, SCARNA17, ENSG00000272277, PDE5A, DARS1-AS1, DIS3, RBMX2, LINC02762, URGCP-MRPS24,
STK38L, ENSG00000145075, FUZ, POLR2D, SNORD118, AL353708.3, RPPH1, RABL2A, KCTD12, ATP6V0D1, DNAJC27-AS1, DHX29, ENSG00000242759, CD101-AS1, AUTS2, S100Z, DYM, TET2, SLU7, CFAP298-TCP10L, UPRT, SCRN1, LINC01258, IK, ZNF302,
RPGR, DOCK9, PCBP4, SLC18B1, LINC01547, RNVU1-26, LLPH-DT, TOM1, TRIT1, REXO4, RBCK1, DPY19L3, SULT1A1, UBR3, CDK5R2, WDR13, TXNRD1, CHMP4B, ZFP69B, DDA1, UPF3B, TMEM231, ABHD10, PDS5A, MIR2113HG,
CD83, ENSG00000260430, IGHV7-34-1, BPHL, GUSBP11, SLFN5, CEBPZOS, ENSG00000274259, BCL7C, AP001267.2, AC113382.2, ATP6V0D1-DT, CABLES2, GOT1, HAVCR2, SELENOT, PRPF39-DT, GMFB, LCOR, ENSG00000272762, ANKRD20A18P, INSIG2, RANBP10, ARID4A, FAM174A-DT,
RNU5E-6P, PPP2R5A, SLC30A3, CD248, LINC01126, MIR548AL, NUDC, ENSG00000256966, ZNF236, TENT4B, LINC02980, ABCA17P, CHID1, ARID5B, USP19, SRPRA, KLHDC9, USP30, ZNF713, MIR5696, ACSF3, ENSG00000234925, CCT6B, RAB33B, EFR3A,
ZNF354B, B4GALT1, AC068724.1, S1PR3, MCPH1-DT, DAZAP1, HINT1, ENSG00000270136, MRPS7, PMEPA1, LEF1-AS1, PDZD9, MIR4710, DNMBP, ERF, OSTM1, CCDC125, TMCC2, ENSG00000247381, CDKL5, ATP6AP2, TENT5C-DT, STAT5A, RORA-AS1, GSTA9P,
DNAJA1, MED12, C11orf58, ENSG00000261242, DUSP11, KLHL4, IL17RE, EFNA4, C12orf42, RPF2, CEBPA-DT, ENSG00000272205, NOAZFP, CNBD2, PRELID1, EEF1A1P24, MIR6090, FAM107B, RTN4IP1, RNU6-403P, PHACTR4, FBXO4, HCCS, ZBTB11, MIX23,
ENSG00000271853, GABARAP, PHF21B, SLC49A4, ENSG00000228175, SQSTM1, VTRNA1-1, MT1X, AKT2, RRM2P2, SEZ6, ENSG00000267002, PRKAA1, SAP30L, CPLANE2, LINC01056, LARGE1, AC016405.2, TNR, RSPH3, AC010997.5, WIZ, ENSG00000239969, YEATS2, AC242426.3,
DENND11, AC211433.2, SMG1P1, MIR5087, SNORD48, PGAM5, GAS2L1, CDC20, TXNDC11, MTFR1L, SNF8, MTO1, TLN2, SMARCD1, QSER1, TXNDC15, LMBRD2, BRAP, SNRPA, ENSG00000235910, PLCD1, PDXDC2P-NPIPB14P, RNF32, TSC22D4, ERAP1,
GSTM3, C19orf53, PLEKHM2, LOC101927993, SLC22A23, FUBP1, ISYNA1, APOO, H3C10, ENSG00000282682, ENSG00000280129, TBC1D25, AC055811.3, GRHL3, TIMMDC1, SLC27A1, BCL2, LENG1, PIP5K1C, ZNF433-AS1, SEMA4F, DNAJC28, ENSG00000268790, TRAPPC8, BAIAP2,
KCNN2, RNF32-DT, RNASEH1-DT, SMAD5, METTL23, PDCD6IPP2, H2AZ1, UBE2Z, ARHGAP9, CFAP418-AS1, CELF3, MTERF3, ARFGAP3, TCP1, SLC26A6, COA6, EIF4E3, LMAN1, MYL12-AS1, ENSG00000255267, CNOT9, CYFIP1, FARP2, AC118553.1, RAD9B,
P3H1, SGMS1, PFDN2, FAM66C, SLC25A29, MORN5, PRAME, LINC02987, GFOD3P, CTDSPL2, TMEM263-DT, CDS2, CSDE1, CC2D1A, SLC75A1, AL356488.2, ATP8B2, DUSP15, FAM120AOS, CPSF3, SH3BP4, C11orf91, CDC37, YWHAH, CROCCP3,
RNF169, ZNF594, PTPRE, SH3RF1, TULP4, IL5RA, FAM111B, TRGV1, ATP2A1-AS1, BTBD6, INIP, ARID4B, SIRPG, EVC2, COX10, ZC3H11A, ZNF83, ADORA2A, CARHSP1-DT, COX7B, WDR24, IFIT2, GSK3A, MT1P3, FAM230I,
AL451085.1, WDR26, NFYA, RHBDD2, JAK2, MIR4536-1, NPFF, TMEM74B, DENND1A, C11orf71, PFKM, ATL3, SHF, ZNF500, SDF4, AC106864.1, AC013565.3, RGL2, TMEM50B, DNAI4, ATP6V0E2, MTRF1L, SPATA4, TAOK3, PMPCB,
ARMC6, ENSG00000232298, ENSG00000263369, ENSG00000257808, LYSMD4, IKZF2, ENSG00000255234, AL645608.1, MAIP1, ATAD5, LIX1L, MYO1D, TAMALIN, AL354726.1, AC093788.1, SPAG5, PRR5-ARHGAP8, CPOX, ENSG00000267751, ADISSP, ERLEC1, SRBD1, ENSG00000230138, PDPK1, AC019131.1,
RPS9, ENSG00000251131, C1orf174, NLE1, TMEM91, UROS, MAN1A1, TNPO2, SEC24C, ADGRA3P1, AMD1, MTCO2P31, CDCA7L, SFT2D3, ODAD1, HSDL1, TNFRSF14, AC004771.4, QTMAN, GRPEL2, ARL14EP, ENSG00000151327, ENSG00000235366, PPM1D, CLCN3,
SCN3B, ENSG00000273432, CHCHD6, ABHD14A, ENSG00000226025, SPN, LTB4R2, ENSG00000260404, MYORG, AGAP2, LNPK, IWS1, ANAPC10, RNU2-37P, IDH3A, ENSG00000258566, PHF20, SGTA, LINC01431, ZNF878, MAP3K9-DT, SNRPD3, PRKX, LAMP1, SSR1,
TRIM21, PAK1IP1, GIGYF2, RN7SL774P, SVIP, TSC1, PALD1, SNORA16A, MIR4706, ZNF205, ZNF232-AS1, ANKFY1, SPNS1, XRCC4, ZNF318, SDHAP2, FAM120C, FAM86C2P, IRF2BP2, CDK6-AS1, ZMYM6, PPP1R2, FDX1, HEATR1, CPVL,
STX3, CTNS, DCAF6, ENSG00000267321, C1GALT1C1, AP4S1, TRIM46, TOR2A, PLAG1, AC020910.5, MYB, SFTA2, PELP1-DT, ENSG00000270673, TOB1, HERC3, TUT4, DNAJB12, SAMD4B, SCRT1, DAPK1, GSTCD, ARHGAP11A, CSNK1E, STRADA,
DNAI7, ENSG00000277782, CDK6, LINC00881, FABP5, MICU1, FOSL1, C14orf93, VASH2, IRS2, BLCAP, AC114489.1, ERGIC3, ENSG00000252139, ZC3H18, AC005332.4, TMEM52, CCDC39-AS1, GGPS1, CEACAM1, FSCN1, SPCS3-AS1, CDC50A, CDC34, ATG7,
LRRC45, ENSG00000272459, SAMD9L, DMTF1, ENSG00000271918, CLPTM1L, GDF1, TBX21, GMEB2, TAF2, RUBCN, ENSG00000267852, AL158835.2, SMS, FAM117A, DDX39B, ENSG00000258101, REXO2, SIDT1, RBM5, AC135048.3, ENSG00000273998, RNU6-837P, SNORD15A, ZFYVE28,
ZC3HAV1, SETD3, AL356441.1, ATP13A1, CD53, PURA, ENSG00000176912, DPEP1, UBXN4, TAF6L, DZIP3, CHN1, PFDN5, NCAPG2, TFCP2, AC016831.1, ENSG00000256825, AL133551.1, ENSG00000259130, ENSG00000234142, MRPS6, DNTTIP2, PPP2R5B, INPP5E, GLT8D1,
CASC11, STXBP5, PIGB, OIP5, ENSG00000247735, TMEM134, DLGAP5, UTP23, RETREG3, PPFIBP2, ARRDC2, SHANK1, AMPD2, RPRD1A, ENO2, SPTAN1, ZNF337, SNORD59A, ERCC6L2, CIRBP, GNRHR2, MRPS18C, CXXC5, QDPR, LMF1,
DMWD, CNOT12, PRH1-PRR4, MUTYH, ENSG00000263020, ENSG00000231770, ASB16-AS1, AC009961.1, TXNDC5, PIK3R4, MTND4LP5, ZNF652-AS1, DOP1A, ELP3, H2AC11, TTC14-DT, ZNF324, IGHVII-60-1, VPS29, RRP1B, CYP46A1, MORN4, COQ5, RAB3GAP2, AKAP10,
LRIG2-DT, LINC02593, CDK20, FBXO46, RAB23, TRIR, AP5M1, POLR2E, PRKACA, TRAPPC14, ERV3-1, GLG1, LINC02611, USP22, SHC4, BLOC1S4, BBS1, GDPD1, RALB, ETF1, ZNF681, SPRTN, TFG, PRR12, COQ7-DT,
NUP88, TFRC, CLGN, ZCCHC8, PIGV, TEX14, ATP6V0CP3, KCTD21-AS1, IFNLR1, CEP95, TNK1, ZNF747-DT, THAP2, THAP5, YWHAE, CAAP1, FANCE, PACRGL, SELENOS, ARL3, KPNA5, ATOSA, RAB5B, PLS1, POLR3K,
ODR4, RAD18, HSBP1L1, LSS, H2AC8, PARP4, FNTB, AC007950.2, ENSG00000223725, CD27, NPHP4, DNAAF8, PEDS1-UBE2V1, LINC01465, ENSG00000255121, DNMT3A, SLC67A2, RPL12, SPG11, HSF1, SLC25A40, WNT5A, MDP1, GPATCH3, RNVU1-28,
NKG7, FKTN, SACM1L, ALG6, CHURC1-FNTB, IL2RG, DGAT1, USP3, RCBTB2, SLC25A10, TRNT1, ZFTRAF1, CDNF, RTN4R, PPP1R13B-DT, ENSG00000238290, EXT1, ZSCAN25, AC126763.1, POLR2I, CERS6, XIRP2, AL158071.4, ZCCHC2, KBTBD2,
AL161668.1, GLRX2, GFI1, ZNF213-AS1, ENSG00000267174, BET1, ELOVL4, NOL4L, NFKBID, RAB1A, WDR4, TAF4B, EME2, NSMCE1-DT, OGT, PNPLA6, LINC01972, LLPH, IKZF5, ENSG00000158169, PPP1R12C, UNK, ISCA1, POLDIP3, TBC1D24,
CCDC24, TSSK3, ENSG00000248121, SEC24A, AC010319.5, SMPD3, TRIM36, AC040914.1, BRCC3, TM2D1, ONECUT1, NT5DC2, MARCHF6-DT, NAGPA, ARHGAP21, RRP36, TYW2, REXO5, ECD, ENSG00000273269, TRBV8-1, ENSG00000272657, TMEM203, PLAAT5, TMEM198B,
ICE1, DOK4, JAK1, UCKL1, CNIH2, MOSPD3, ISG20, CELF5, MIR933, AL136531.1, CASTOR1, GM2A, KATNAL1, LINC02090, SHC1, CWF19L1, GLMN, AC245052.1, WTAP, INTS3, TRPC4AP, AP005273.1, ENSG00000272980, ZNF487, B4GALT5,
FZD5, ITGA10, DPY19L4, MSANTD3, TCP11L2, USP5, NCK1-DT, TMEM164, ATP1B1, IFNAR2, C19orf47, DNAJC7, ENSG00000259316, RBM12B, ENSG00000275866, ZBBX, GNAO1-DT, DDIT4, CAMK2N1, WDR74, C5orf47, HOXC10, C14orf39, VPS33A, CLCN7
